GO term: cyclin-dependent protein serine/threonine kinase activity
Species: Gallus gallus
Database: Gene Ontology annotations
Description: Cyclin-dependent catalysis of the reactions: ATP + protein serine = ADP + protein serine phosphate, and ATP + protein threonine = ADP + protein threonine phosphate.
Identifier: GO:0004693
Synonyms: CDK activity; CDK, catalytic subunit activity; cyclin-dependent protein kinase, intrinsic catalyst activity
Parent terms: is a protein serine/threonine kinase activity; is a cyclin-dependent protein kinase activity
Aspect: molecular function
Evidence codes: IBA biological aspect of ancestor; IDA direct assay; IEA electronic annotation; ISS sequence or structural similarity

Genes annotated directly (3):
- CDK1 (cyclin dependent kinase 1): enables, IDA (has input LMNB2; part of nuclear membrane disassembly) PMID:2188731; IEA; ISS; IBA
- CDK15 (cyclin dependent kinase 15): enables, IBA
- CDK9 (cyclin dependent kinase 9): enables, IBA; IEA

Genes annotated directly: enables, IEA (11):
CCND3 CCNK CDC2L1 CDK10 CDK12 CDK13 CDK18 CDKL1 CDKL2 CDKL5 MOK

Genes annotated directly: enables, IEA; IBA (8):
CDK14 CDK17 CDK19 CDK2 CDK3 CDK6 CDK7 CDK8
